Organism: Mus musculus
Source: miEAA, GO Annotations indirect mature

microRNAs (423):
mmu-miR-466n-5p mmu-miR-3079-5p mmu-miR-1892 mmu-miR-664-3p mmu-miR-141-3p mmu-miR-431-5p mmu-miR-3064-3p mmu-miR-759 mmu-miR-5127 mmu-miR-466c-5p mmu-miR-1191a mmu-miR-495-3p mmu-miR-149-5p mmu-miR-30c-5p mmu-miR-878-5p mmu-miR-450b-3p mmu-miR-103-3p mmu-miR-328-3p mmu-miR-101a-3p mmu-miR-669h-3p mmu-miR-190a-5p mmu-miR-1b-3p mmu-miR-203-5p mmu-miR-692 mmu-miR-186-5p
mmu-miR-212-3p mmu-miR-216b-5p mmu-miR-34c-5p mmu-miR-1971 mmu-miR-466h-5p mmu-miR-449c-5p mmu-miR-350-3p mmu-miR-467b-5p mmu-miR-669e-5p mmu-miR-665-3p mmu-miR-1839-5p mmu-miR-29b-1-5p mmu-miR-466i-5p mmu-miR-129-2-3p mmu-miR-3097-3p mmu-miR-532-3p mmu-miR-7229-3p mmu-miR-466j mmu-miR-365-3p mmu-miR-466g mmu-miR-412-3p mmu-miR-27a-3p mmu-miR-680 mmu-miR-682 mmu-miR-3473a
mmu-miR-449a-5p mmu-miR-224-5p mmu-miR-1190 mmu-miR-3475-3p mmu-miR-5110 mmu-miR-3961 mmu-miR-421-3p mmu-miR-3967 mmu-miR-30a-5p mmu-miR-1306-5p mmu-miR-3067-5p mmu-miR-127-3p mmu-miR-3075-5p mmu-miR-1927 mmu-miR-497a-5p mmu-miR-694 mmu-miR-2183 mmu-miR-3100-3p mmu-miR-466b-3p mmu-miR-466m-3p mmu-miR-686 mmu-miR-144-3p mmu-miR-28b mmu-miR-155-5p mmu-miR-376c-3p
mmu-miR-653-5p mmu-miR-302a-3p mmu-miR-466o-5p mmu-miR-668-3p mmu-miR-466p-5p mmu-miR-511-5p mmu-miR-712-5p mmu-miR-5112 mmu-miR-202-3p mmu-miR-21a-5p mmu-miR-30b-5p mmu-miR-494-3p mmu-miR-344e-3p mmu-miR-1903 mmu-miR-1941-3p mmu-miR-466i-3p mmu-miR-470-5p mmu-miR-582-3p mmu-let-7i-5p mmu-miR-466o-3p mmu-miR-448-3p mmu-miR-3073a-3p mmu-miR-214-3p mmu-miR-7042-5p mmu-miR-223-3p
mmu-miR-452-3p mmu-miR-743b-3p mmu-let-7c-5p mmu-miR-466d-3p mmu-miR-539-5p mmu-miR-511-3p mmu-let-7a-5p mmu-miR-3058-5p mmu-miR-28c mmu-miR-1906 mmu-miR-669f-3p mmu-miR-382-3p mmu-miR-18b-5p mmu-miR-26a-5p mmu-miR-125b-5p mmu-miR-504-5p mmu-miR-295-3p mmu-miR-5116 mmu-miR-706 mmu-miR-148a-3p mmu-miR-129-1-3p mmu-miR-137-3p mmu-miR-542-3p mmu-miR-211-5p mmu-miR-466m-5p
mmu-miR-503-5p mmu-miR-302b-3p mmu-miR-126a-5p mmu-miR-127-5p mmu-miR-875-3p mmu-miR-17-3p mmu-miR-291a-3p mmu-miR-1894-3p mmu-miR-294-3p mmu-miR-3092-3p mmu-miR-698-3p mmu-miR-1896 mmu-miR-5135 mmu-miR-297c-5p mmu-miR-669b-5p mmu-miR-98-5p mmu-miR-509-5p mmu-miR-1a-3p mmu-miR-291b-3p mmu-miR-3064-5p mmu-miR-1b-5p mmu-miR-1946b mmu-miR-146a-5p mmu-miR-381-3p mmu-miR-27b-3p
mmu-miR-3470b mmu-miR-297b-3p mmu-miR-105 mmu-miR-132-3p mmu-miR-1955-5p mmu-miR-547-3p mmu-miR-5101 mmu-miR-802-5p mmu-miR-669j mmu-miR-488-3p mmu-miR-290a-5p mmu-miR-3057-5p mmu-miR-486a-5p mmu-miR-3470a mmu-miR-362-5p mmu-miR-146a-3p mmu-miR-3093-5p mmu-let-7d-5p mmu-miR-804 mmu-miR-1198-5p mmu-miR-23a-3p mmu-miR-1983 mmu-miR-876-5p mmu-miR-1961 mmu-miR-7b-5p
mmu-miR-1933-3p mmu-miR-93-5p mmu-miR-344d-3p mmu-miR-363-3p mmu-miR-3473d mmu-miR-543-3p mmu-miR-5133 mmu-miR-760-5p mmu-miR-466h-3p mmu-miR-1897-3p mmu-miR-1907 mmu-miR-674-5p mmu-miR-1193-3p mmu-miR-411-3p mmu-miR-466f mmu-miR-3572-3p mmu-miR-669c-3p mmu-miR-741-3p mmu-let-7b-5p mmu-miR-883b-5p mmu-miR-30e-5p mmu-miR-23b-3p mmu-miR-1195 mmu-miR-218-5p mmu-miR-301b-3p
mmu-miR-676-3p mmu-miR-669m-3p mmu-miR-873a-5p mmu-miR-1955-3p mmu-miR-5125 mmu-miR-3082-5p mmu-miR-30d-5p mmu-miR-3084-3p mmu-miR-5121 mmu-miR-493-3p mmu-miR-125b-2-3p mmu-miR-466l-3p mmu-miR-25-3p mmu-miR-546 mmu-miR-106b-5p mmu-miR-199a-3p mmu-miR-18a-5p mmu-miR-1897-5p mmu-miR-3097-5p mmu-miR-3061-3p mmu-miR-297a-5p mmu-miR-20a-5p mmu-miR-344-3p mmu-miR-466n-3p mmu-miR-201-5p
mmu-miR-467g mmu-miR-194-5p mmu-miR-32-5p mmu-miR-216a-5p mmu-miR-344c-3p mmu-miR-185-5p mmu-miR-449b mmu-miR-296-3p mmu-miR-1187 mmu-miR-327 mmu-miR-345-3p mmu-miR-466d-5p mmu-miR-693-5p mmu-miR-466b-5p mmu-miR-195a-5p mmu-miR-329-3p mmu-miR-466e-3p mmu-miR-219a-5p mmu-miR-5136 mmu-let-7f-5p mmu-miR-1981-5p mmu-miR-125a-5p mmu-miR-466e-5p mmu-miR-669d-5p mmu-miR-466p-3p
mmu-miR-7033-5p mmu-miR-871-5p mmu-miR-139-5p mmu-miR-5119 mmu-miR-425-5p mmu-miR-1199-5p mmu-miR-1964-5p mmu-miR-743b-5p mmu-miR-9-5p mmu-miR-200b-3p mmu-miR-5104 mmu-miR-466f-5p mmu-miR-125b-1-3p mmu-miR-451a mmu-miR-15b-5p mmu-miR-758-3p mmu-miR-463-3p mmu-miR-302d-3p mmu-miR-142a-3p mmu-miR-206-3p mmu-miR-148b-3p mmu-miR-703 mmu-miR-340-5p mmu-miR-10a-5p mmu-miR-1197-3p
mmu-miR-883a-5p mmu-miR-761 mmu-miR-696 mmu-miR-764-5p mmu-miR-1943-5p mmu-miR-1946a mmu-miR-181a-5p mmu-miR-129-5p mmu-miR-363-5p mmu-miR-3065-5p mmu-miR-136-5p mmu-miR-484 mmu-miR-10b-5p mmu-miR-499-5p mmu-miR-466a-3p mmu-miR-17-5p mmu-miR-182-3p mmu-miR-3095-5p mmu-miR-471-3p mmu-miR-669k-3p mmu-miR-3071-5p mmu-miR-687 mmu-miR-15a-5p mmu-miR-3072-3p mmu-miR-106a-5p
mmu-miR-466l-5p mmu-miR-709 mmu-miR-3076-5p mmu-miR-335-3p mmu-miR-3090-3p mmu-miR-130b-3p mmu-miR-677-5p mmu-miR-34b-5p mmu-miR-16-5p mmu-miR-24-3p mmu-miR-3087-3p mmu-miR-324-3p mmu-miR-19b-3p mmu-miR-135a-5p mmu-miR-124-3p mmu-miR-203-3p mmu-miR-339-5p mmu-miR-92a-3p mmu-miR-410-3p mmu-miR-199a-5p mmu-miR-1192 mmu-miR-3086-3p mmu-miR-466k mmu-miR-107-3p mmu-miR-882
mmu-let-7g-5p mmu-miR-466c-3p mmu-miR-384-5p mmu-miR-679-3p mmu-miR-183-5p mmu-miR-143-5p mmu-miR-339-3p mmu-miR-3059-5p mmu-miR-690 mmu-miR-3110-5p mmu-miR-1958 mmu-miR-199b-3p mmu-miR-466q mmu-miR-3471 mmu-miR-33-3p mmu-miR-568 mmu-miR-434-3p mmu-miR-721 mmu-miR-3102-3p mmu-miR-384-3p mmu-miR-301a-3p mmu-miR-122-5p mmu-miR-429-3p mmu-miR-297b-5p mmu-miR-532-5p
mmu-miR-31-5p mmu-miR-362-3p mmu-miR-1894-5p mmu-miR-367-3p mmu-miR-351-5p mmu-miR-20b-5p mmu-miR-717 mmu-miR-140-5p mmu-miR-150-5p mmu-miR-134-5p mmu-miR-3100-5p mmu-miR-26b-5p mmu-miR-3473c mmu-miR-374b-5p mmu-miR-205-5p mmu-miR-1931 mmu-miR-343 mmu-miR-590-5p mmu-miR-342-3p mmu-miR-374c-5p mmu-miR-128-3p mmu-miR-1948-3p mmu-miR-672-3p mmu-miR-200a-3p mmu-miR-217-5p
mmu-miR-369-3p mmu-miR-322-5p mmu-miR-19a-3p mmu-miR-130a-3p mmu-miR-344f-5p mmu-miR-541-5p mmu-miR-743a-3p mmu-miR-34a-5p mmu-miR-204-5p mmu-miR-188-5p mmu-miR-200c-3p mmu-miR-292a-5p mmu-miR-710 mmu-miR-298-5p mmu-miR-3103-3p mmu-miR-138-5p mmu-miR-23a-5p mmu-miR-182-5p mmu-miR-3106-5p mmu-miR-5130 mmu-miR-146b-5p mmu-miR-29a-3p mmu-miR-210-3p mmu-miR-5107-5p mmu-miR-208a-5p
mmu-miR-669i mmu-miR-3089-5p mmu-miR-539-3p mmu-miR-467f mmu-miR-466f-3p mmu-miR-22-3p mmu-miR-684 mmu-miR-1960 mmu-miR-92b-3p mmu-miR-377-3p mmu-miR-466a-5p mmu-miR-5114 mmu-miR-145a-5p mmu-miR-669m-5p mmu-let-7e-5p mmu-miR-338-5p mmu-miR-876-3p mmu-miR-330-5p mmu-miR-133a-3p mmu-miR-3085-3p mmu-miR-96-5p mmu-miR-143-3p mmu-miR-152-3p

microRNA set: neuron projection (GO:0043005)
